GO term: spindle pole body anchor activity
Species: Schizosaccharomyces pombe
Database: Gene Ontology annotations
Description: The binding activity of a protein that brings together the spindle pole body and one or more other molecules, permitting them to function in a coordinated way.
Identifier: GO:0140475
Parent terms: is a cytoskeletal adaptor activity
Child terms with annotated genes: spindle pole body-nuclear membrane anchor activity (3)
Aspect: molecular function
Evidence codes: EXP inferred from experiment; IBA biological aspect of ancestor; IDA direct assay; IMP mutant phenotype; IPI physical interaction

Genes annotated directly (5):
- csc1 (FHA domain-containing protein): enables, EXP (has input csc4; has input csc3; has input csc2; part of negative regulation of septation initiation signaling) PMID:38865179
- pcp1 (gamma tubulin complex linker, pericentrin/kendrin Pcp1): enables, IPI with plo1 (has input plo1; part of mitotic spindle pole body insertion into the nuclear envelope) PMID:19942852; IPI with gtb1 (happens during mitotic M phase; has input gtb1; occurs in nucleus; part of mitotic spindle formation (spindle phase one)) PMID:19942852; IMP (has input cam1) PMID:38985524
- mzt1 (putative mitotic spindle organizing protein Mzt1): enables, IPI with gtb1 (part of microtubule nucleation by spindle pole body) PMID:23885124
- ppc89 (protein Ppc89): enables, EXP (has input sid4) PMID:16775007; EXP (has input pcp1) PMID:38985524; EXP (has input sid4) PMID:39471327; IBA
- msd1 (microtubule-anchoring factor Msd1): enables, IMP PMID:17486116

Complexes and other annotated entities (1):
- MWP complex: enables, IDA PMID:25987607

Further genes annotated to more specific terms (3):
- cut11 (spindle pole body docking protein Cut11)
- kms2 (protein Kms2)
- sad1 (protein Sad1)
